Organism: Danio rerio
Source: Alliance of Genome Resources disease annotations
Evidence codes: IEA electronic annotation

Associated genes (1):
- fgfr3 (fibroblast growth factor receptor 3): implicated via orthology, IEA based on FGFR3 (Hsa)

Disease: SADDAN
A syndrome characterized by severe achondroplasia, developmental delay and acanthosis nigricans that has material basis in heterozygous mutation in the FGFR3 gene on chromosome 4p16.
Identifier: DOID:0111158
Synonyms: SADDAN dysplasia; SADDAN dysplasias; severe achondroplasia with developmental delay and acanthosis nigricans
Parent terms: is a autosomal dominant disease; is a syndrome; is a achondroplasia
